Organism: Homo sapiens
Source: Harmonizome dataset WikiPathways Pathways 2014
Set type: pathway

Genes (35):
TK1, ABCG2, ABCC4, TDG, SLC29A1, RRM1, ABCC5, ERCC2, SLC22A7, ABCC3, UCK2, MIR3658, TP53, CDA, TYMS, MTHFR, SMUG1, PPAT, GGH, RRM2, UPB1, DPYD, CES1, CES2, LOC100653057,
UMPS, CYP2A6, XRCC3, DHFR, DPYS, UPP2, FPGS, TYMP, UCK1, UPP1

Gene list: Fluoropyrimidine Activity(Homo sapiens)
Link: http://www.wikipathways.org/instance/WP1601_r84700
